Dorsal telencephalic, Hippocampus
Mus musculus, singleCellBase

Papers: In Vivo Chimeric Alzheimer Disease Modeling of Apolipoprotein E4 Toxicity in Human Neurons
Tissue: Hippocampus

Markers, PMID 32726626 (1):
- Pax6 (paired box 6)
